# TG(22:1(13Z)/20:4(8Z,11Z,14Z,17Z)/20:4(5Z,8Z,11Z,14Z))

Organism: Homo sapiens
Source: Harmonizome dataset HMDB Metabolites of Enzymes
Set type: metabolite
Association: protein-metabolite associations by manual literature curation
Measurement: association by literature curation

Genes (34):
APOA1, APOA4, APOA5, APOB, APOC3, APOE, CD36, CEL, CES1, CETP, CPT1A, CPT1B, CPT2, DGAT1, DGAT2, LIPA, LIPC, LIPE, LIPF, LIPG, LPL, MGLL, MOGAT1, MOGAT2, MOGAT3,
MTTP, P4HB, PLB1, PNLIP, PNLIPRP1, PNLIPRP2, PNPLA3, PNPLA4, SLC27A1

Link: http://www.hmdb.ca/metabolites/HMDB51839
